# GOBP_REGULATION_OF_RRNA_PROCESSING

Organism: Homo sapiens
Source: MSigDB 2026.2.Hs, GO biological process

regulation of rRNA processing

Members (18):
METTL18 UTP15 WDR75 RIOK1 COPRS BUD23 SIRT7 PRMT5 YTHDF2 NUDT16 WDR77 WDR43 DIMT1 RIOK2 HEATR1 TRMT112 USP36 KAT2B

Exact source: GO:2000232
